Organism: Homo sapiens
Source: Enrichr library Rummagene signatures
Set type: gene sets mined from supplementary tables of open-access papers
Resource: https://rummagene.com/

Labelled down (30):
TRIM32 PARP10 SRPK1 TCF3 TRIM26 RHOG SNCA VPS72 NR1H2 TRADD SMO TICAM1 TNIP1 TGIF1 TFE3 MUC1 ZC3H12A TAF6 TRIM38 THUMPD3 TRPV4 WWC1 SKP1 NEUROD1 SUPT4H1
PSMD7 NFKBIB TRAF7 OVOL1 ZNF710

Gene set: PMC6547541-13059 2019 1713 MOESM2 ESM.xlsx-Betw DN-Unnamed 79
Study: PMC6547541
